# SYNJ2BP

Organism: Homo sapiens
Source: miEAA, NPInter mature

microRNAs (4):
- hsa-miR-1229-3p
- hsa-miR-186-3p
- hsa-miR-370-3p
- hsa-miR-596
